# KDM5B (lysine demethylase 5B) (part 5 of 5)

Organism: Homo sapiens
Source: TFLink, small- and large-scale evidence

Targets, continued:
SCG5, QPCT, IGFBP7, DHRS4, EYS, TXNDC11, SLC25A43, CLIC2, LNP1, LEO1, MRPS16, BNC1, RUFY4, GSG1L, MACROD1, CCDC102B, CMTM4, HEBP2, IL11RA, LRRC42, ZNF74, METTL3, NABP2, MSRA, CTDSPL,
SMG8, LRRC52, AFG2A, DDX27, PLSCR2, TRAV8-1, EVC, MOSPD1, SPMIP1, SBNO2, ACTN1, NIPBL, FAM184B, BCL7B, PRAC1, ZNF451, PRDX4, MSL3, ATCAY, PHACTR2, PPIL4, SPAG1, KLHL12, HDAC4, HSDL1,
ZNF235, PRLR, ADARB1, TMPRSS6, PRKCB, TGFB1, CABP4, UNKL, SPAG7, RXRA, PPP6R2, RASSF6, PDRG1, PXMP2, YIPF4, SMIM19, PTCH1, ELAVL3, CDK2AP1, SPIN3, ASPH, TMEM191B, ZNF423, CFAP74, TMX3,
PHTF1, PHYH, MAFK, PPP3R2, TRAF4, MRAS, SLC14A2, RPL7A, TNS1, ZNF329, SPPL2B, ZNF672, GTF2E2, NFXL1, BRWD3, EXOSC6, OSBPL11, ARG2, PGC, PPP1R7, TOMM7, ZSCAN30, POLR2K, ERGIC1, WDR49,
RND1, PYGM, NDUFB2, CDH1, WASF3, GAB3, NONO, ULK1, TFF1, USP11, CCDC85C, TZMP1, SFI1, LRP2, ZNF33A, PADI2, DMD, ZNF324, ZNF609, CACNB2, KRTDAP, CD9, KPNA1, SENP1, SKA2,
DYNLT4, RAB20, AJM1, SAP30L, NRTN, RIBC2, APIP, MSRB3, BATF2, BPHL, HHEX, C12orf76, ZNF275, HCFC1R1, EID3, PRKAG1, IGLV9-49, LOXL4, CPNE2, TMOD4, TPSG1, TEFM, TSPAN3, MPG, KLF7,
NAB1, RNF20, CMC2, SLC39A1, PRICKLE1, KDELR1, ALG2, ZNF638, ASAH1, WDR37, RANBP3L, CLLU1, SYNC, SOBP, B3GLCT, TYW3, DNAI1, COG5, FBF1, RAD52, WRNIP1, RAB3IL1, PHKG2, HNRNPD, CYP4A11,
KDM1A, LOC440313, GADL1, COL5A3, SGCE, CEP43, RAB14, HDAC2, PDCD4, SLC25A6, SLC22A17, CSTB, VAT1L, IL23R, NRM, PDS5A, RTL6, PCSK4, MTA2, KANSL2, EXD3, IGFBPL1, SPAG8, POU3F2, CCL16,
NAA60, FERMT2, SFXN4, STK35, EEIG2, DESI2, MYBPH, C4orf33, QTGAL, STPG4, LRP10, MPIG6B, CACNA1D, NR0B2, GJC1, CALHM1, CRY2, TANGO6, LTBP1, PPP1R3G, DNM3, FOXN2, DBF4, ATP5F1B, MPP2,
PDIA6, TBL2, MYO5A, MT-CO3, DCXR, RAPGEF1, ENO3, LRATD2, NEFH, MCCC1, RAPGEFL1, GALK1, NPTX1, ZHX2, SRGN, ARAP3, RIMS2, THBS4, NOC3L, SINHCAF, SUN3, SLF1, RINT1, FDX2, MAP3K9,
CLU, TFPT, CD19, SH3YL1, DYNC1H1, GORASP1, EPHA1, DAB2, MAP2K5, ATN1, HOXD13, TNFAIP2, ZBTB45, KRABD2, EIF3J, CCNT1, KCNC3, EPHA5, FANCM, ZNF677, IFT25, PAIP2, KDSR, CA12, CCDC40,
CITED4, RHOV, GPIHBP1, WDR88, PRKCSH, CCDC116, LRP5, ZNF213, HAT1, CENPQ, RETREG1, ZNF789, NUP107, C9orf85, PTPRN, ZNF703, ITGA11, TSPYL2, CTDSPL2, CDC42, BLNK, BORA, PREB, SLC66A3, SSPN,
RAB5A, LY6E, VCF1, MLF1, GRIPAP1, USP18, FCER1G, ZBTB49, TRMT9B, LPIN2, INPP4A, GLMP, C2CD4B, RPL10, SRP14, LAMTOR1, IGF2BP3, NAXD, EHF, ADAM9, NUP188, PNPLA4, MTOR, RBAK, VARS1,
DOC2A, FAM162B, NARS2, PTPRR, SLCO4A1, AAMDC, ITFG2, PTGR1, PITPNC1, MSLNL, NINL, C3orf62, BBS9, PROM1, RAB42, THAP6, CYP26B1, PFDN4, TBCB, ADGRE3, TNFRSF11A, SIAE, TM9SF2, NOA1, SLCO5A1,
NHLRC1, APPL1, LYL1, UPP2, VENTX, GPNMB, ANKMY2, ZNF787, SCGB1C2, TUBB4A, HEXD, PACSIN3, SIX5, TAT, CST5, CRKL, TRPC4, UBE2G1, FDX1, FASTK, PPP1R15B, INTS6L, INSIG2, COA8, RSPO3,
ZFP41, GRIA2, VPS33B, CDC42BPB, C12orf57, PRPF38A, ZNF844, SLC2A6, CLPP, TPRN, PHYKPL, TEX56P, OXA1L, PTAFR, TNFSF13, LINC03043, REEP5, GK5, RAB11FIP1, KLF8, GPAT3, MRPL49, IL21R, ALAD, GAS2,
RNASEK-C17orf49, CEBPZOS, FRMD4A, KIF22, SMAP1, H1-3, TSPAN18, TTC12, SDHAF4, PRMT3, GPRASP3, PCGF5, THSD4, KCNE3, SMCR8, SEZ6L, RTBDN, ARHGAP8, UGGT1, BCL9L, SRP72, CATSPERQ, OSER1, GLRX3, PLK5,
CNEP1R1, DPAGT1, ZNF835, CCR10, MRPL10, ZNF773, RBM7, KBTBD8, DNMT3B, PLPP2, BIN1, SDR16C5, TET2, TMED8, PHACTR1, DSTN, SH2D7, ATXN1L, MRPL28, SUCO, H2AC25, DCP1B, TM9SF3, INPP5F, CBFB,
PER3, BANF1, EPHA6, NUAK1, AMER3, LARGE2, SIRT4, ERCC6, HDHD5, TNFSF10, BNIP3L, PRORP, PPP4R3A, MAPK8, TPRA1, MT1G, PCNX1, CABP1, IVL, GUCY1B1, TMTC3, METTL21A, MRPS9, CGAS, PRSS23,
SSR1, PTGER2, MB21D2, CHEK1, CCRL2, FUNDC2, TRAPPC2B, SPTSSA, ZP3, ZNF699, VPS54, PTPN13, FBXW7, PTPN22, SIK2, CLMN, FABP5, SPA17, ATF2, CSF3R, PROS1, SLC4A10, ARMCX5, FMO5, BARX2,
HMOX2, HEPACAM2, ANKDD1A, MAP4K1, PIWIL2, TOGARAM1, GOLGA8B, TUBB2B, ATXN1, NIPAL4, FGFR1OP2, RIPPLY3, CIB1, KLHL26, PDLIM1, GOLGA5, XKR7, NSMCE2, TEAD3, UXT, NPEPL1, ALOX5, TRBV20-1, ACOT13, HHIP,
MON1A, COL9A2, HGSNAT, PNMT, VSTM4, NFAM1, PTPRD, MARVELD1, GRB10, PLEKHA6, TOPORS, ASMTL, ZNF284, CCL26, NAPEPLD, MCOLN3, C10orf53, TRBV3-1, RBM39, MYPOP, SFTA2, NPRL3, TBC1D29P, LRRIQ1, EP400,
WDR83OS, MUSK, HAUS3, MOGAT1, SLC7A5, SMPDL3B, PTPN21, UBL7, RUBCN, NDUFA7, VPS9D1, USP35, CEBPE, ZFP62, GLIPR1L1, SMG5, GASK1B, SRP68, SPIDR, ZNF841, CHAF1A, EIF5B, TNRC6B, WDR5, REPIN1,
CENPF, PWP2, LBH, TMEM147, CCDC171, FRMD5, KITLG, NUP214, ZNF862, ITPRID2, ZNF782, TOR2A, GRIP2, MTURN, TEX52, EIF4A3, TBC1D1, GABRQ, PKP1, TOP3A, ZNF516, KCTD4, MYD88, FAT4, LIAS,
OXGR1, TIMM10B, FIMP1, CACNA1F, GCSAML, SPPL2A, H2AC12, THAP8, GIPR, ATP4A, CEBPD, IFITM3, LAYN, ZBTB10, LHPP, SLAIN1, RIMKLB, TBC1D13, ZNF610, EBF4, LYSMD2, TTLL7, SLC2A4RG, KMT2B, MMD2,
LRRC43, LAMTOR2, STOX2, TSNAXIP1, EDEM3, KIAA0319, SAP25, ZNF227, KHDRBS2, BMP4, FHIT, C10orf143, SIGIRR, FRMD8, PDZD11, GAB2, GPR35, SLC36A3, P3H1, CCDC191, MYO1E, NATD1, SQLE, MT1X, IFT88,
VIPR2, ANKS3, FBXL15, NRBF2, NRF1, SLC25A3, FFAR4, LSM7, SRMS, AMBRA1, SPATA33, SLC25A1, SURF6, ILKAP, ANKRD40, KANSL3, LONP1, INIP, TSPAN10, IKBKE, GABPB1, TPD52L1, MPO, MOCS1, ARMC1,
ITGA10, DLG5, SPC25, ZCRB1, SNX12, RNPC3, RIF1, GHRHR, IGLV1-36, PCNX4, HMG20A, LHB, NASP, PCDHAC1, SLC30A7, JMJD7, SEMA3D, ACOT4, NME6, RPL19, DTNA, C3, NOX5, AMDHD1, FAM53C,
RBM28, POGLUT1, IGFBP3, SCN7A, XKRX, ENSA, ADGRL2, PI16, MON1B, UGT8, XKR4, IL17C, INCA1, ZSCAN16, GGNBP2, THAP5, PGM3, AP1M1, ZNF268, ZNF460, CLDN15, MIS18A, ZNF75D, BRF1, ABR,
LRRC74B, CCDC47, LGALS8, EFEMP1, ABLIM3, BLVRA, ZNF184, ZNF141, LIPC, PCDHB3, UBR5, PTGR3, SCARF2, ZFPM1, ABL2, KDM4D, MRPS15, PCDHGA1, SMCO4, FBXW5, EDAR, DAGLB, PRKCQ, SLC26A9, KRT10-AS1,
RCAN1, SLAMF8, ARHGAP5, B4GALNT2, IBA57, KRT19, CLSTN2, ELOA, MRPS27, VWC2L, DRD3, KDM4C, SHOC2, PDSS2, MTFR2, PLEKHA7, RORA, INTS3, MDFI, C1QBP, SLC4A7, C1GALT1C1, PDIA5, ANXA7, CEP97,
SF3B2, PC, TIMD4, UBAP1L, S1PR5, SSBP2, TBC1D32, CA5B, PLD2, CEP70, IL1RAP, TUBGCP2, RSRC2, VWA7, BCKDK, MED12, COQ6, GLRX2, ROM1, LDHA, KRABD1, FES, H2BC15, PWWP2B, FGF13,
CACNA2D2, VSIG10, SRGAP2C, GSTA5, CEND1, CXCL14, NEIL3, RPS3, GEMIN8, ALG9, ZACN, ORAI3, CDH13, DNAAF9, SYCN, APOBEC3G, ZNF425, EEF1AKMT4, ENHO, TRIM56, LPAR6, HYCC1, CXCL12, DAPK1, GPX4,
PIGT, RAD54L, DDX39B, RSPO2, LOC102724159, FNDC5, SNF8, HTR7, KIFC3, FNDC11, LARP4B, GAL3ST3, PLP2, GALNT11, CBX6, SEMA3F, PEA15, ZNF280D, GMEB1, POU6F2, GFM1, SLC25A53, PUS1, PDE10A, RNF180,
FBXO4, MEPCE, ZNF775, SYVN1, ZNF696, MARS2, FRA10AC1, ERICH6, TRUB1, UCP3, PRR13, APOL1, SAMD3, ZNF93, TTL, GYPE, NPC2, PKNOX1, GARIN1A, UCN2, APOBEC3D, FARSA, SF3B6, MDGA2, TRIM39,
ING2, POU4F1, ZNF808, GJC3, HIVEP1, PPP2CA, CXCR4, SCGB2A1, FSTL4, MKS1, TMEM42, WBP11, PIERCE1, LAPTM5, MRPL38, CXorf65, AMIGO1, ZNF282, CRIP3, PCYT1A, APCDD1L, ST3GAL2, CACNA2D1, IFIT5, MTPN,
DOCK9, HSPB8, ANKRD36B, FUCA2, TYMS, JTB, P3H3, TBL1XR1, SLC4A4, LMCD1, ALG14, TBC1D4, OR13G1, ASIC2, MUTYH, PAFAH2, ZFAND4, ARFGAP1, ATXN7, CAMK1D, CD70, FAM133B, TPGS2, NMUR1, SLC2A8,
WRN, EHD1, CBX7, EXOC3, NRGN, MAP4K4, PPP1R9A, RTRAF, SLC22A16, SPIRE1, CDC23, PIK3R5, ZNF280C, ARFGEF1, CYP2R1, PDE3A, HS3ST3B1, PARS2, EMX2, GOT1, SNRPA, HOATZ, IRAK2, CNOT1, TP53I13,
PIPOX, BEST3, RSPH1, RRP9, SAP18, CSNK1D, ZNG1A, EML4, ANKRD13D, HSD17B3, BTG3, MRPL24, LAMB1, ALDH3B2, SRP54, WDR1, CEP78, HACD2, SLC34A1, FIGLA, TAX1BP3, SEC23A, LINGO3, NAALADL1, WDR12,
SUSD4, CA2, PIGS, HTATIP2, TSPAN9, ZSWIM2, EDN1, HTR1E, PAX3, TRIB3, SLITRK4, TSPYL4, BMERB1, STYXL1, CUEDC1, NOTO, MPND, SLC25A28, VRTN, FCRL6, PRRT1B, TMEM266, UBE2D1, SEC24D, SLC26A8,
TRAPPC14, NLRC5, NUDT1, TOP3B, SND1, TPMT, GGA2, FCHO1, SHLD3, SUPT20H, MAN1B1, NTN3, SPTY2D1, CCAR2, TBL3, EPN1, N4BP2, XRRA1, FTO, ACADS, VMP1, FMN2, ZNF721, CEP76, CLNS1A,
LMX1A, PHOSPHO1, DPP7, NCLN, EIF2AK1, DAZAP1, VPS29, MID2, PRDX1, YTHDF3, MMRN1, LATS1, MAP1S, ASIC4, E2F3, PITPNM2, DHRS2, TNIP2, SCAND1, SAMD5, RAB5IF, CRAT, ARMH1, GAS6, PTGES3L,
COA6, R3HCC1L, TACR1, APTX, WIF1, NET1, INTS1, CCDC107, FNDC8, ITGB1, IFT70B, TMEM229A, TPRKB, ZC3HC1, PLXNA2, YES1, FXYD5, PSMD12, BTN2A1, SGO2, LZTR1, TMCC3, LCLAT1, FDXR, ARMCX4,
LYSMD3, WDR77, CFTR, CCDC134, FBXO11, SDHAF2, MAF1, FBXL19, BOLA2, SQSTM1, LIMD2, ESPN, NMRK1, SLC10A2, BHLHE23, NABP1, UNC5C, FAM161B, FAM76B, RAVER2, PDZD9, SLC25A20, ARHGEF11, ZC3H7B, DMC1,
GPRC6A, NCR1, PPP1R1B, RCOR1, SLC5A5, NOL3, TNPO3, PCIF1, CD274, AP2A1, PIP4P1, DDX21, GAB1, PPOX, PCDHGB5, ZNF232, ZNF641, RUFY2, RAB3A, GFER, SULT6B1, MBLAC2, KRT8, CACNG2, PTPN20,
ARFGEF2, DLGAP2, COA4, NEK11, CEP350, RPS18, CFAP206, ZNF419, UNK, AKAP9, PLEKHF1, ARL2-SNX15, EXD1, ASPSCR1, USO1, SMTNL2, EML6, GPR27, TRAV23DV6, RYR3, THPO, OTP, SP3, TTC5, SAMD8,
HSPA2, FRMD1, FOXF1, SRSF1, PPA2, BCR, SCAPER, CASP6, RYR1, CALB1, BUB1, SH3KBP1, PLAGL1, PDXDC1, MARCHF7, KHDC3L, RNF149, PLCD1, RECQL4, SDR39U1, PHF2, GRN, MMP24, PRCD, CDKAL1,
C1QTNF12, NENF, CDK18, SLC25A26, FBN1, SNN, CFAP90, FAM124A, C2CD5, OSBPL8, UBTD1, ECPAS, OTUD6B, SLC6A15, UFSP2, ENTPD1, S100A6, RALB, PPP1CA, ARL4D, NPR2, CWC15, SEMA3B, TRIM68, CAST,
NAIF1, SMDT1, OSGEPL1, TRGV2, NSUN5, HIF1AN, FANCI, RPL28, C6orf118, LRP4, ZNRF2, STARD8, ZNF814, FGF20, GPRC5B, LARS1, TASOR2, TUT7, ASZ1, NEMF, ZBTB4, MRPL18, ENTPD7, ZZEF1, RBM14,
GPRIN3, IMMP1L, RNFT1, MTLN, COA7, CFAP61, UNC13B, CABP7, TIMM21, RNF213, CASP7, DECR2, CRIP2, RAB3B, RNMT, MFSD6, HBP1, TDRD12, DHTKD1, SMC1A, VPS39, ZC3H18, ZNF786, PARP1, LRP8,
LRP3, RAB7B, MICAL3, ZNF512, PACRG, ANKRA2, PJA2, AKAP8, HECA, CHRNA5, TLK2, PLOD2, C1orf116, NIF3L1, ZNF26, KIDINS220, ANXA9, ANGEL2, TFPI2, STX5, KIAA0753, TPRG1, STAT6, PCSK1, HAPLN3,
PPP3CB, LMOD1, ADSL, GOLGA7B, DHODH, POC1B, RADX, SMUG1, MED27, ARHGAP20, EXOC5, EDDM13, RBM24, MGAT5, ZFYVE19, PINK1, ETV4, MINAR1, MICB, MAP1LC3B, DCAF11, TMED6, RBIS, GRB7, SNX18,
MRPL2, PCDHAC2, FBXO25, TMED4, PCDH7, KCNQ3, KDM3B, PM20D2, NIPSNAP3B, AKAP7, DLX4, CCNO, MRPL34, ZNF331, FHIP2A, TMEM253, FRYL, NDUFAF7, CSE1L, ADAMTS1, KIAA1217, ZNF345, ST6GAL1, EIF1, ATG4D,
HAND1, TUT1, EFS, ASIC1, PTCHD4, MX1, IL17RD, SNX4, KLHL21, GARIN5A, DHX15, MATCAP1, TMEM150B, ACSM1, PSPC1, KRTAP5-8, TBC1D24, GOLIM4, KATNAL1, CFAP65, TCERG1L, ATP6AP2, AHCY, ZNF83, SNAP23,
PGBD5, ZNF222, MIER2, SKAP2, ZNF865, REST, C19orf33, SEC22B, DHX57, MOB1B, VDR, ATXN7L3B, GK, ETV7, LTAP1, NUCKS1, CAPN7, SIPA1L2, PSMG3, MAPK3, PPP1R3D, PPEF1, PACRGL, RBPMS2, SORCS1,
C11orf98, STMN4, DBH, B3GNT4, HSP90AB1, ADGRD1, INHBA, CLPTM1L, FHIP1A, COX5A, TANK, KIF12, SPDYA, PSMB1, ZBTB40, PFDN5, MSN, TRIM66, GPRC5A, ILF3, MACO1, ATP1B3, ARPC2, TRAPPC12, SLC32A1,
TRBJ2-7, BLOC1S5-TXNDC5, ILK, KLK2, VSTM5, HDAC8, ZNF143, ADRA2C, BTBD10, KIAA2013, EPC2, DCDC2C, GALP, MMP7, CARMIL1, VAT1, SERINC3, RPS6KA4, RAB1B, AMZ1, GDPD5, TFF3, MECP2, RPF1, SPACDR,
ZNF45, MKNK2, KRABD4, KLHL17, GARIN1B, CD63, EME2, ANKFN1, CD300A, PDP2, SPRYD4, PPP3R1, ABT1, FAM163A, PIK3C3, CC2D2B, PLAGL2, UBAP2L, SOX6, GNAT2, ESR1, TULP1, IL31, RORC, DCTN1,
TMEM265, CREB1, PEAK3, GLA, CNPY1, SOD1, UNCX, CALR3, RWDD2B, CTDNEP1, ATP2A2, XRCC2, ZNF281, NOS3, RYK, DIXDC1, ZBTB37, SLC35H1, TMEM59L, FGF7, SLC35D3, CHMP4B, AVIL, TTC21A, B4GALNT4,
H2BC3, HOXB5, RFESD, RPS4X, SOST, WAS, POPDC3, TUBB4B, HYI, PCDH12, IL24, IL27RA, MAPK10, SNX15, PGGHG, PRDM9, MEN1, SNX25, PRR19, GCDH, APEX1, WAC, DBR1, FRG1, CFAP144,
RBM8A, F2RL1, CCDC57, KRI1, ITIH4, SESN2, FKBP1B, SON, LAMTOR3, ZNF76, SLC66A1LP, ALDH5A1, M6PR, DTX4, ANKDD1B, PRKAB2, THEM5, GATA3, PRUNE1, TIA1, EIF4G3, BCAR3, DNAJC10, UBTD2, CPLX2,
TM6SF1, RPL15, PSMG1, TRIOBP, RAD17, ANKRD40CL, ISX, PIM2, PALS2, GREB1L, CASTOR1, ZNF33B, PDLIM3, RGN, STOML2, LONRF3, CNOT11, FGFBP3, C1orf167, EIF2AK2, PRICKLE2, INVS, CBR1, RAX2, EIF3F,
JRKL, MLEC, ZNF813, HSH2D, CEP72, ARID2, NBPF11, LHX4, RMND5A, BFSP2, WDSUB1, IL4R, PRICKLE4, PSMD3, RBM11, CNBD2, IPO5, GATAD2A, ENO2, CDC42EP4, SCLT1, ZMYM6, C4orf46, MLYCD, ATP6V0C,
DCTN4, PTK6, DHX8, SLC9C2, ISM1, NAT16, ZNF23, ZBED3, TMSB15A, SERGEF, TMEM138, DEPDC1, TPST2, BCL2, SHISAL2A, CCDC74A, CLASRP, ADCY3, KCNJ6, TONSL, ITFG1, NECAP2, ADAMTS5, ZSCAN5A, TYW2,
DOP1B, GPBP1, OPRM1, TRNP1, SLC35A1, POLR2G, SLC37A1, RAB5B, ARHGEF15, EVA1B, ARRDC4, DPM2, ZNF627, RPL30, SPEG, HSPH1, CHODL, TBC1D22A, SP110, ACTR1A, NVL, KIAA1191, NALF1, ST3GAL5, RAB3D,
MROH7, FBLN2, CCNE1, SEC22A, ICAM5, PIK3C2B, HOXB1, BMP2, ERCC3, OIP5, PMP22, JAKMIP1, DENND6B, PKD2L2, ORC2, TGS1, AKR1B15, CHMP4C, MAP3K14, SPG11, THEMIS2, CSGALNACT1, RGS22, RDH5, CRTAP,
SNRPN, MUL1, TGM4, CUL4B, STEEP1, DOK2, TEKT5, RPL9, PPP1R12B, MRPL20, PIGY, CLDN2, RPA1, TSR3, C1orf105, CDCA2, RDH14, NBL1, KCNS2, CYB5R2, CAD, APBA3, RUSC2, ADAM23, IGLV1-47,
TBC1D17, BRD4, BAD, TRIM41, NUDT17, ARL17A, ZNF543, CYP3A5, DUSP8, IDE, ARHGAP44, SIRT5, ZNF430, ZNF19, ADPRS, DUSP13B, MYCBPAP, ITPKB, SCUBE1, CLDN23, ZFAND5, KY, MCPH1, HABP4, FBXO31,
MLXIPL, FADS3, L2HGDH, CARD14, NXT2, TRIQK, ART5, AANAT, PLEKHF2, CSNK1G1, CPD, SPIB, GSTM4, ACOX1, ULK3, NDUFS6, CNTNAP1, ACP5, KIAA1958, FNDC4, MROH8, SCGB1C1, PRDX5, C1orf122, EFCAB6,
NRL, NR2F6, RMND1, FAIM, PLEKHM2, CFAP46, SENP6, LZTS1, IFT43, RHOA, HSF2BP, DORIP1, UBN2, ZNF605, EPHA3, RELB, CCDC43, RAB33A, NHLRC2, ASB8, ARHGEF7, NDUFAF4, ABCG2, MRPL48, FOXM1,
KLK11, RAB15, ROCK2, SAA2-SAA4, PEX11G, SNRPB2, ARHGAP25, GEMIN7, TBC1D10B, RAB11FIP4, FRMD3, COLEC12, AIMP2, TIGIT, ABCC3, SLC25A38, SERPINA5, APCDD1, ZNF619, CPSF1, CFLAR, TRADD, ASB6, ADAM12, GRK6,
CDR2L, ZFP91, CDHR2, LEFTY1, VPS35L, PARM1, RNF220, OPCML, CR2, CUL9, H1-0, CHST1, TMEM102, TXNDC16, C5AR2, SETMAR, ZNRD2, CFAP77, C8orf88, USP41P, NUP37, S100A5, HSDL2, ATP2B1, RAB10,
TMPRSS11F, KPNA6, GTF2IRD1, KANK1, HSD17B14, HS2ST1, RAMP1, SMARCA1, PSMA7, TMEM54, FKBP4, RMI1, DUSP6, ADRB1, TGFB3, PAPSS2, ZNF177, HCN4, ADAMTSL5, ABHD14A-ACY1, VSIG10L, CCBE1, TCAF2C, SOX10, L3MBTL2,
EPAS1, ZDHHC6, SETD3, LURAP1, NEDD4, GTF3C1, TANC1, SPRTN, POLR3A, CAMSAP2, PFDN1, NDUFB8, VASH1, TGFBR3, USP44, RRAGB, EPS15L1, PPIP5K2, HYAL4, HP1BP3, RPS16, FCHSD2, RPP30, SECTM1, CBX2,
LCTL, UPP1, KDM7A, RAB11FIP2, DIABLO, ERP29, SRRM5, PNPLA7, PCBD2, RTL8A, HSPB2, TRAV27, YY1, CNPY2, ZFAND2B, NUDT11, ZNF547, SLC38A7, FXN, WT1, NKD2, FDPS, FRAT1, ZNF823, MPC2,
CST7, ZNF629, CAMK2N1, BMP1, GLI2, CDK14, SERINC1, AQP7, SKA1, COL24A1, TBX21, SULF1, ACO1, POLR3B, MGARP, MRPS18A, ACER3, EDC4, CHRNA9, INPP4B, ATP5MC1, SMNDC1, RAD50, USP15, TBC1D15,
CACNA1C, SERHL2, BARX1, NPHP3, MRPL33, TAMM41, FAN1, DOT1L, AARS2, CDH8, KCTD7, EPHX4, CYP4Z1, ZDHHC15, WDR35, ADAMTS14, TSPYL6, MMS19, FRRS1, DYNC2LI1, ACBD7, IGSF9B, TVP23B, CUTA, DDX6,
WDFY4, TNFSF14, SPCS3, MRPS23, GTF2A1, VPS26A, TERF2IP, TTF2, SNU13, TRPM5, TBC1D31, RPS9, ZMYND15, GPRASP2, PLA2G1B, RPGR, SPESP1, STX3, ARHGAP27, SLC2A3, FIP1L1, CPVL, FAM174B, BSCL2, TAFA2,
ACADVL, KIF9, PLSCR3, SGPP2, LEAP2, ATP9A, RPAP1, UBL4A, H2BC4, HCFC2, PARD6B, UQCRQ, SFTPD, C17orf75, C1orf232, C3orf70, FBXL7, TCF7L2, CMKLR1, CDR2, ZFP82, MIB2, CDH3, SSRP1, NTRK3,
ELAC1, TAF3, MORN1, KCNJ10, KRT18, MAX, HOGA1, ZNF260, GLIS2, UBTF, TAOK1, C9orf40, LRRC8A, RNF217, CSRP1, NIN, TNKS2, TRAJ6, PIGP, PGR, MAST3, TAF1C, LIPA, PHOSPHO2, ABCB10,
NOP9, PGRMC2, MGAT1, FUCA1, STYXL2, PPAN, TSC22D4, GINS1, ATXN7L1, PSMB8, KLHL22, KCNE2, USP8, PYCR1, ZNF853, PINLYP, FTSJ3, PTGDR2, MARCHF9, SHISA8, RAB8A, RUMY1, ATP5MC3, TRAF2, KIFBP,
MKI67, GRWD1, CS, C17orf100, KPNA5, NPAS3, UBXN1, BLOC1S6, GDNF, ADPRM, FOXA1, IQGAP2, IER3, ATAT1, SZRD1, TRMT44, IQSEC2, HEATR1, PSG3, NCK1, ADRA2B, SCP2, METTL5, KAT8, WDR45B,
LTK, ZNF687, GAMT, GALNT2, PRKDC, ODF2, SMO, MYO1D, DNLZ, NDST1, PSD4, SIVA1, ARHGAP28, IRX6, SPSB3, ZNF416, AGPAT2, DHX36, ECI2, SYT2, GPAM, TPR, DHRS11, S100A4, KCNN3,
SLC50A1, IREB2, PRIMA1, ZNF214, PRDM6, KEL, CEP170B, SPRING, FKBP9, AMOTL2, ZNF526, PERM1, LRRC31, XKR6, VMA12, TACR2, RFK, CYB561, PLCH1, AMN, EPHB1, DMRTC2, TRAF3IP2, KIFC1, CLIC6,
OSBP2, RTN1, CAMK4, SHC4, POFUT1, ARL4A, FSTL1, IRF2, ABCA7, CASZ1, DNAH3, B3GAT3, PPP2R2C, ANAPC15, INPP5J, ST6GAL2, CTTNBP2, IFFO2, KLHL36, DERL2, RAB9A, PRKAG3, OLFML2A, SIDT2, PLD3,
MAGT1, AIRE, VDAC2, WIZ, AASS, NFAT5, GSTK1, MAOA, PERP, KRTAP5-7, ABHD1, FMO4, ARHGAP33, MME, DENND11, ZNF496, NEUROG1, EBF3, ZNF487, RHOQ, RAD9B, LRRFIP2, SRSF9, ZCCHC9, TRMT10C,
CCDC192, FBXL18, PDP1, ANXA2R, SERPINB8, HERC4, MRPL35, SPARCL1, COPS7A, CACUL1, IL5RA, NKX2-8, PARVA, NPM3, UACA, KLRG2, IL12A, ACO2, SSH1, SLC9A7, POMT1, PSMB5, VSTM2A, EBI3, ATP5F1E,
CAGE1, EIF6, DTX3L, CPPED1, IGLJ5, TCF20, RAB2A, PHLPP2, MAF, PPP6R3, PLAUR, LST1, TIMP2, CNN3, SRRM4, TOR1A, ABHD14B, TNFRSF6B, IDH2, LMNA, COLGALT2, MTMR2, SPEF1, DEGS2, SMYD4,
GGCT, ZNF440, SLPI, UTP18, ARPC3, ADCY7, MSH4, FGF9, GEM, FLOT2, MAP3K2, FH, HSD17B6, RRP7A, AGBL2, FOXC2, STXBP5, RIIAD1, SRPRB, CCT6B, MPPED2, AIPL1, FZD9, TBL1X, TRIB2,
UBE2E1, DDHD2, AGXT2, TCEAL8, YTHDF2, TLNRD1, ARSG, POLG2, DNAJB5, TEX19, SYNE3, MANBA, S100A9, CYP4F8, JMJD1C, FAM111B, CAPRIN1, MYO18B, QTMAN, CNOT2, PRRG4, RAB21, SEMA7A, DNAL1, YWHAG,
ABCF3, NPBWR2, SETD5, KCNC4, HMGCLL1, PAG1, GSKIP, PLK2, ZMYND12, IGBP1, ADCK5, HMG20B, PDPN, USP43, SLC19A1, HES5, DNER, FBXO24, ACSL3, MAP9, GPATCH8, GPR132, CDH5, ACMSD, RHOT2,
SCN5A, CTSD, TRIML2, PPT2, RILPL1, ZNHIT6, SETD1B, RPP40, TASP1, EMX1, PLEKHD1, FCRLA, PSMC3, ARRB2, INTS6, PTPN1, DCAF17, CDIP1, CYB5D1, METTL25, ALDH7A1, CDNF, RSBN1L, CATSPERG, TVP23C,
SMIM3, MCEE, MISP, SSBP4, PRLHR, ANAPC11, ZNF573, ECT2L, ZFP14, NPFFR2, MX2, GABRP, FAM117A, METTL27, FREY1, MRPL14, DTYMK, TCEAL3, MFAP3, MIGA2, SNPH, ZBTB32, LRRC56, MORC2, ZPR1,
LSMEM1, PPP1R3C, ZNF837, RAI14, DENND10, CSNK1E, KCTD3, HTRA1, AMDHD2, VHL, SPSB1, MXD4, OVOL1, SPEM3, TOPBP1, PCBP3, HERC3, MAZ, CYRIA, XAB2, WDR54, OTULINL, ACTR6, HAUS2, ZMYND8,
ENKUR, FUT1, BSPRY, HSPA6, PCDHGB7, MAG, KIAA0319L, PHLDB3, HLTF, MINPP1, RABGGTB, C14orf39, RARRES2, LCNL1, RAD23B, PWP1, ATF3, B3GALT6, PPP1R37, GABRB2, MAP3K8, DCHS2, INKA2, SLC9D1, RASGEF1A,
NEK7, INAFM2, RNF183, FBXL8, TEPSIN, MFSD6L, DDX51, DNPEP, MCM5, SRSF6, SARS2, TGDS, RAI1, IGLV4-69, MAP3K15, CTF1, RPLP2, GRIA4, TMEM53, MED12L, OCLN, KRTAP19-3, WDR25, ENO4, NPAS1,
ALLC, FANCL, CRELD2, ATR, MRPS24, KCNK5, RNF141, WDR89, CERS2, SMIM28, UBIAD1, WDR97, PIGBOS1, PGF, FAM162A, SNW1, IFT81, LRRC8E, MAIP1, BEST2, ALDH1A3, C11orf96, FGD2, GORASP2, TSHZ3,
MYCN, BARHL1, IST1, TMPRSS13, ACOT11, KCTD19, LRRD1, SHROOM2, AGPAT3, NAGK, KEAP1, UQCRC1, EMP1, TEX2, SHMT1, CKLF-CMTM1, GUK1, ZNF599, TMCO4, TMEM109, PLCG1, UBE2N, FAM124B, CYB5R3, APOO,
AMPH, PSCA, MRPS2, NCAPG2, DUSP22, SGF29, PPIH, KIF26B, PDPR, SUV39H1, SIGLEC15, PSMD1, ATP4B, MYO5B, DGKG, C20orf203, RNF216, HK1, ZNF236, CSF2RA, ZNF540, TP53I3, SDC1, MGAT3, SLC27A2,
FCMR, ATOH1, COQ4, SPIN1, ZNF185, LPCAT1, ACAP3, INHBB, TSG101, MMP19, EP400P1, SLFN13, SREK1IP1, CCDC97, TYW1, HPS1, IZUMO1, CMTM6, ZNF581, VKORC1, DDAH2, SH3BP5L, FANCD2OS, IFI6, ATP8B3,
FAM237B, ZBTB12, GABARAPL1, SYT4, CDC50A, SLC25A4, ZNF704, CTR9, HARS2, SOX13, MTA3, LAMTOR4, NAGPA, MZB1, ZNF418, SRCAP, CMPK1, GRIN2D, BUB1B, HYAL3, RTN2, NECAB3, KIAA0513, SBDS, MAEL,
AP2S1, RIT1, ZNF646, MAML3, SERPINB5, DYNLRB1, NDUFAF6, TMPRSS2, ZNF544, ADGRL1, RUNDC3A, HBZ, CHPF2, RRM2B, PAXIP1, CTH, SHCBP1L, MSH2, SMC4, TAS1R3, KPNA4, TMEM164, MACC1, P4HA3, SERPINA1,
YIPF2, PAK1, XRCC5, RNF215, PABPN1, C20orf96, SELENOT, SYPL1, CHRNA6, SEMA3C, PEAK1, ACP2, S100A1, INSYN2B, MACROH2A2, CIZ1, PDK2, TLX3, PGK2, NIPAL1, PDZK1, TMX1, TIRAP, SACM1L, FBXW2,
GH1, MLLT10, SOX11, TICAM2, MT-ATP8, SLC6A5, ERI2, PCDHGB1, TMEM238, NRARP, CCDC82, F2RL3, ZBTB47, DCTN3, NAPRT, AGO3, APOLD1, B3GNT2, SERTAD4, KCNT1, PUS7, HIP1, RNF167, MEF2A, C2CD4A,
ZNF580, CLBA1, AARS1, STRIP1, SLC33A2, NADSYN1, PCNX3, PPP1R9B, PARL, GTF2IRD2B, MRPL13, SCAP, ZRANB3, GLB1L2, CABLES2, PSKH2, MEAF6, SLC22A8, BTF3, TBCK, ZC3H8, NCOA6, MDC1, UTP23, KCNK9,
TRAV36DV7, ACSL6, MTCH1, SMIM10L2B, VEPH1, WWP2, OPLAH, LITAFD, MEIOB, GOLPH3L, EPHX1, ABCF2, SEC11C, TIMM23B, CARS1, UNC79, SLC25A31, BIRC2, NME3, CC2D1A, ECI1, E4F1, SNCB, BPI, TLE3,
PNISR, LMO3, POGLUT3, ST3GAL6, ZNF550, STX1B, NR4A2, RBMXL1, DNMT3A, EXTL2, TMEM70, PCBP1, SNAPC2, MRGPRX4, STAR, RARG, DNAAF5, RAD54B, TEX9, TNFRSF18, CLEC4C, HSP90B1, NMT1, CFAP161, EXOSC7,
DCTN6, SCN3A, IQGAP1, POLA1, RPS27AP5, EVPL, IL12B, REEP4, UBE3C, PDGFB, TMEM126A, ZBTB3, KPTN, PAWR, RPS12, PSMC3IP, MGME1, ESCO1, DMKN, COL20A1, TCF25, PRSS36, LIMS1, CPEB1, KCND1,
CCDC93, DHX29, EHD3, SP6, PLEKHG7, IRX4, MTTP, PCDHA4, MMACHC, SP1, TMC1, COL16A1, DNTTIP2, VWA1, TTC19, MGST1, SLFN12L, FRS2, SLC67A1, LITAF, KRT5, ONECUT1, RANBP10, SHANK2, EPC1,
LRRN2, CRYZL1, NELFB, THRA, AK5, RHOH, PAK6, WDR20, SLC38A4, SCAF1, SRSF10, PCYT1B, XRCC1, SPATA9, RGS20, NPHS1, SPIN2B, BMP3, BBS4, SLC2A11, LRRC40, IFI27, PEX12, PGBD2, TPI1,
HMGB1, TYMP, ST6GALNAC6, PAQR9, MEI1, NFATC2IP, COPS7B, DSC2, ELF2, CDK5R1, PEX2, LAMC1, SPATA1, CEBPG, ST3GAL1, COL23A1, APPBP2, TSPAN2, RPS8, CDC42SE2, LY6G5C, TMC4, RHBG, SLC35B1, CCDC190,
ZNF415, GLUD1, SEMA4C, RNF113A, RPUSD3, H4C1, U2AF1L4, EEF1AKMT4-ECE2, CLN8, JOSD1, CHCHD3, ETFDH, TMEM256, ANKRD27, SHC3, ZNF485, SH3TC1, DDX19B, ADGRG3, NAPB, WWC1, CEP290, TPK1, CALM3, FAR2,
LOC112694756, GFI1, ZNF146, BHLHA15, GPR19, SEC31B, AFAP1, SPTBN2, ZNF784, TPT1, TGFB1I1, RMC1, RNF135, PTPN4, CYP2J2, MRFAP1, ARPC5, PSMA2, GPHN, SAMTOR, DOK5, DUS2, SETD4, SP8, RPL14,
SPRY4, ADGRG7, JPH1, ACBD5, DCAF4, TRGV4, ABLIM1, ADAT3, RNF38, ENOX2, CALN1, IRF2BP2, PLEKHH1, TSPAN16, PSMB6, TFG, MAFG, PCDHB8, ZNF239, FOXF2, RELN, SEZ6L2, ALDH4A1, HVCN1, MAPK9,
TMCO5A, TCF19, PDCD6, RUNX2, RNASET2, GLG1, CAMK2G, NCKAP1L, ARL6IP6, ING5, THAP11, GLUD2, PHETA1, NKAPL, PLSCR4, PPM1M, DNMBP, CYB5B, CELF3, OR4K5, FAP, RPS28, ITGB2, DR1, ACADL,
RUNDC1, ENTR1, EPSTI1, SLCO1A2, AIG1, KATNBL1, SIL1, KCTD13, STIMATE-MUSTN1, ATF6B, PLCB4, HOXC12, DCTPP1, CFAP298-TCP10L, MUC17, SRF, MAGI2, SH3RF1, FCGR2A, VPS36, APOA5, YTHDC1, ZDHHC3, MDH2, PCDHGA11,
UNC93A, TNFSF4, NEIL2, CAPSL, FBRSL1, FAM86C1P, SGK3, WDR70, MR1, C11orf52, MBNL1, TMEM78, USE1, SNAP29, F7, FAM193A, PABPC4L, ELOF1, ALKBH2, KRT10, TLR10, PTPRG, AMFR, GASK1A, APC,
CIT, CEP112, SV2C, FRMD6, PLPBP, PLEKHS1, ACACA, ACTG1, OLFM1, MECR, CRISP3, PAK4, SRPK3, FNBP1L, TMEM213, OMP, XPO6, FAM13C, OR56A3, SERTAD3, MSANTD4, RELT, CDK5RAP3, CKM, SLITRK6,
PROZ, RPL35A, LIMS2, MMP15, ZDHHC22, PCDHB6, NUMA1, ACSF3, MAML2, TUB, ORAI1, VSNL1, UGT2B7, KLK10, SLC26A5, SNAPC3, DYRK4, ENTREP3, ZNF561, TDRD10, LOC400499, ANKHD1, DCAF1, SC5D, GRAMD1C,
SDR42E1, TMEM240, XAF1, BMPR1B, PLEKHA1, KCNK4, MTF2, VPS35, CCNDBP1, GPT, DFFB, PSMB4, MYOF, YME1L1, C1QTNF9B, CD84, SNRNP70, SLC12A5, PRDM10, DPY19L3, KIF18B, CPSF2, ANKRD37, SAR1A, LIPT2,
CFAP36, ARRDC1, LRFN3, ITGB7, CDC20B, PRKRA, GPRC5C, CALML4, ZNF365, MTAP, ZNF433, ATRNL1, FBXO21, TRIM38, CAMSAP1, CD300LD, SPDYC, PPP1R14A, TRAV12-2, E2F5, IKBIP, RTCA, CBX1, GLIS3, NDC1,
TMEM167B, XKR8, FBL, TRAJ7, CCDC159, C15orf61, ADAMTSL4, TMEM192, SFXN5, SOCS7, KLHDC10, CCNJL, TRIM26, EXOC3L4, CHD9, DPP3, ACRBP, KIF1B, PCED1B, INPP1, SCN4A, NMT2, TRIM52, KLHL20, NFATC2,
TBCEL, RNPEPL1, STXBP5L, CFAP210, C9orf43, NSFL1C, OTULIN, VAMP7, RALY, TMEM14B, RAB37, TRHDE, HGH1, MRPL44, F11R, TDRKH, LZTS3, RAB27A, DCAF5, CDK12, LRRC2, PAX5, HESX1, FBXW9, BMAL1,
ZNF449, DGKZ, TAFAZZIN, TMEM88, ZBTB8B, TMEM126B, FOXP1, PTGS2, BCL2L13, FAM107A
